HNM1
Saccharomyces cerevisiae, YeastEnrichr library PPI Hubs BioGRID 2018

Set type: interaction partners of the named gene

Genes (59):
ANY1, BFR1, DIP5, DOP1, DUR3, ERG11, FLC1, FLC2, FMP45, FTR1, GPA2, GPI2, HNM1, HSP30, HSP82, HXT1, HXT2, HXT5, INA1, ITR1, KEX1, LSP1, MAM33, MEP1, MEP3,
MID2, MSC3, MUP1, OSH7, PDR12, PDR5, PLM2, PPZ1, PST2, QDR2, RBD2, RFS1, RIM1, RTK1, SDS23, SFK1, SLM1, SMI1, SNQ2, SWP1, SYP1, TCB3, TPO1, TPO2, TPO3,
TPO4, TVP15, WHI3, WSC3, YGL108C, YGR130C, YJU3, YLR326W, YVH1
